Organism: Xenopus laevis
Source: Alliance of Genome Resources disease annotations
Evidence codes: IEA electronic annotation

Associated genes (23):
- esr2.L (estrogen receptor 2 L homeolog): implicated via orthology, IEA based on ESR2 (Hsa)
- mmp9.2.L (matrix metallopeptidase 9 gene 2 L homeolog): implicated via orthology, IEA based on MMP9 (Hsa)
- mmp9.2.S (matrix metallopeptidase 9 gene 2 S homeolog): implicated via orthology, IEA based on MMP9 (Hsa)
- vim.L (vimentin L homeolog): marker via orthology, IEA based on VIM (Hsa)
- vim.S (vimentin S homeolog): marker via orthology, IEA based on VIM (Hsa)
- pecam1.L (platelet and endothelial cell adhesion molecule 1 L homeolog): marker via orthology, IEA based on PECAM1 (Hsa)
- mmp9.S (matrix metallopeptidase 9 gene 1 S homeolog): implicated via orthology, IEA based on MMP9 (Hsa)
- mmp1.L (matrix metallopeptidase 1 L homeolog): implicated via orthology, IEA based on MMP1 (Hsa)
- efnb2.L (ephrin B2 L homeolog): marker via orthology, IEA based on EFNB2 (Hsa)
- mmp1.S (matrix metallopeptidase 1 S homeolog): implicated via orthology, IEA based on MMP1 (Hsa)
- pecam1.S (platelet and endothelial cell adhesion molecule 1 S homeolog): marker via orthology, IEA based on PECAM1 (Hsa)
- lum.L (lumican L homeolog): marker via orthology, IEA based on LUM (Hsa)
- dll4.L (delta-like 4 L homeolog): marker via orthology, IEA based on DLL4 (Hsa)
- esr1.L (estrogen receptor 1 L homeolog): implicated via orthology, IEA based on ESR1 (Hsa)
- lum.S (lumican S homeolog): marker via orthology, IEA based on LUM (Hsa)
- lepr.S (leptin receptor S homeolog): marker via orthology, IEA based on LEPR (Hsa)
- lepr.L (leptin receptor L homeolog): marker via orthology, IEA based on LEPR (Hsa)
- vim.2.L (vimentin, gene 2 L homeolog): marker via orthology, IEA based on VIM (Hsa)
- hey2.L (hes related family bHLH transcription factor with YRPW motif 2 L homeolog): marker via orthology, IEA based on HEY2 (Hsa)
- esr1.S (estrogen receptor 1 S homeolog): implicated via orthology, IEA based on ESR1 (Hsa)
- dll4.S (delta-like 4 S homeolog): marker via orthology, IEA based on DLL4 (Hsa)
- mbl2.L (mannose binding lectin 2 L homeolog): marker via orthology, IEA based on MBL2 (Hsa)
- efnb2.S (ephrin B2 S homeolog): marker via orthology, IEA based on EFNB2 (Hsa)

Further genes annotated to more specific terms (2):
- hmox1.L (heme oxygenase 1 L homeolog)
- hmox1.S (heme oxygenase 1 S homeolog)

Disease: varicose veins
A vein disease that is characterized by swollen, twisted veins visible just under the surface of the skin.
Identifier: DOID:799
Synonyms: varices; varicose disease; varicose vein; varix; venous ectasia; venous varices
Parent terms: is a vein disease
Child terms with annotated genes: pelvic varices (2)
